Organism: Homo sapiens
Source: Enrichr library OMIM Expanded
Set type: genes associated with a disease
Resource: http://www.omim.org/downloads

Genes (111):
CTDP1, BUB1, CXCR2, DRD1, VIPR1, CREBBP, CCT5, PPP2CA, RGS18, AXIN2, CMTX3, CSNK2A2, DRD2, GNAQ, SNAP29, ADRB2, APC, PPARA, CSNK2A1, HNF4A, HSPB8, ARHGEF4, THRA, JAK1, CEBPA,
GNAS, STAT3, HSP90AA1, ADCY1, POLG, GJB1, TSHR, PIK3R1, HNF1B, SPTLC1, IGF1R, ADORA2A, ARNT, NCOR2, FUS, FOS, EGFR, EP300, PMP22, NGF, GP1BA, GNAI2, ADCY5, CGA, LHB,
PTPN13, ELAVL4, GIPC1, PTGIR, NHERF1, HMGA2, KPNA2, HNF1A, HSPB1, MEN1, NR2F1, LHCGR, MPZ, SLC12A6, AKAP13, NFKB1, HMSNO, HMNJ, AHR, MFN2, CTBP1, EGR2, RELA, BSCL2, PLAG1,
SCP2, DHH, TDP1, PTK2, TWNK, CDX2, ADCY2, IQGAP1, JAK2, SMAD1, AIP, SPOAN, DCTN1, TFAP2A, GAN, PTPRU, WNK1, PTPRK, CDK1, PRX, GJB3, CTNNB1, CRHR1, CMTX2, HK1,
POU2F1, HDAC2, CREB1, OPRD1, GTF2B, TSHB, GARS1, CAV3, PRKACA, CCND1, CAV1

Set: neuropathy
